hsa-miR-6751-5p
Homo sapiens, DIANA-TarBase v9

Targets supported by HITS-CLIP (33):
TANC2 CPEB4 KDM5B PYGM DUSP6 SYT1 BEX3 CSPG5 ARHGAP39 OLFM1 MYO9A NRCAM BBX MT-ND5 ACO2 CTCF SH3GL1 UTP14C PTPRZ1 RAP1GAP PAFAH1B1 ATP6V1A CSRNP3 HAPLN4 ARNT2
TOX GABRB3 SYT11 GNB5 MAP1A BTAF1 PDZD8 LDHA
